organic acid:sodium symporter activity
Macaca mulatta, Gene Ontology annotations

Enables the transfer of a solute or solutes from one side of a membrane to the other according to the reaction: organic acid(out) + Na+(out) = organic acid(in) + Na+(in).

Identifier: GO:0005343
Parent terms: is a solute:sodium symporter activity
Child terms with annotated genes: proline:sodium symporter activity (3); gamma-aminobutyric acid:sodium:chloride symporter activity (6); taurine:sodium symporter activity (2); bile acid:sodium symporter activity (5); L-ascorbate:sodium symporter activity (2); glycine:sodium symporter activity (2); alanine:sodium symporter activity (2); branched-chain amino acid:sodium symporter activity (2); sodium:dicarboxylate symporter activity (8); monocarboxylate:sodium symporter activity (3)
Aspect: molecular function
Evidence codes: IBA biological aspect of ancestor; IEA electronic annotation

Genes annotated directly (4):
- SLC5A8 (solute carrier family 5 member 8): enables, IBA; IEA
- SLC13A5 (solute carrier family 13 member 5): enables, IEA
- SLC5A12 (solute carrier family 5 member 12): enables, IBA
- SLC5A5 (solute carrier family 5 member 5): enables, IBA

Further genes annotated to more specific terms (29):
- SLC10A1 (solute carrier family 10 member 1)
- SLC10A2 (solute carrier family 10 member 2)
- SLC10A4 (solute carrier family 10 member 4)
- SLC10A5 (solute carrier family 10 member 5)
- SLC10A6 (solute carrier family 10 member 6)
- SLC13A2 (solute carrier family 13 member 2)
- SLC13A3 (solute carrier family 13 member 3)
- SLC1A1 (solute carrier family 1 member 1)
- SLC1A2 (solute carrier family 1 member 2)
- SLC1A3 (solute carrier family 1 member 3)
- SLC1A6 (solute carrier family 1 member 6)
- SLC1A7 (solute carrier family 1 member 7)
- SLC23A1 (solute carrier family 23 member 1)
- SLC23A2 (solute carrier family 23 member 2)
- SLC38A4 (solute carrier family 38 member 4)
- SLC38A7 (solute carrier family 38 member 7)
- SLC5A6 (solute carrier family 5 member 6)
- SLC6A1 (solute carrier family 6 member 1)
- SLC6A11 (solute carrier family 6 member 11)
- SLC6A12 (solute carrier family 6 member 12)
- SLC6A13 (solute carrier family 6 member 13)
- SLC6A14 (solute carrier family 6 member 14)
- SLC6A15 (solute carrier family 6 member 15)
- SLC6A20 (solute carrier family 6 member 20)
- SLC6A5 (solute carrier family 6 member 5)
- SLC6A6 (solute carrier family 6 member 6)
- SLC6A7 (solute carrier family 6 member 7)
- SLC6A8 (solute carrier family 6 member 8)
- SLC6A9 (solute carrier family 6 member 9)
